# frontonasal dysplasia

Organism: Homo sapiens
Source: GenCC gene-disease validity submissions

Genes (1):
- KCTD15 (potassium channel tetramerization domain containing 15): limited (autosomal dominant, Ambry Genetics)

Identifier: MONDO:0016643
